# lrrk2

Organism: Homo sapiens
Source: Harmonizome dataset GeneRIF Biological Term Annotations
Set type: biological term
Association: gene-biological term associations from literature-supported statements describing functions of genes
Measurement: association by literature curation

leucine-rich repeat kinase 2. This gene is a member of the leucine-rich repeat kinase family and encodes a protein with an ankryin repeat region, a leucine-rich repeat (LRR) domain, a kinase domain, a DFG-like motif, a RAS domain, a GTPase domain, a MLK-like domain, and a WD40 domain. The protein is present largely in the cytoplasm but also associates with the mitochondrial outer membrane. Mutations in this gene have been associated with Parkinson disease-8. [provided by RefSeq, Jul 2008] (NCBI Entrez Gene Database, 120892)

Genes (47):
SNAPIN, GRN, PINK1, EIF4EBP1, SEC16A, GBA1, GIGYF2, EZR, RPS15, MAP1B, LRRK2, PRKCZ, TUBB, HTRA2, MIR205, RAB29, MSN, RIPK2, MAPK1, MAPK3, MET, TUBB4A, CKMT1B, TUBB6, ARHGEF7,
DRD1, C9orf72, BAG5, GAK, MAPT, AKT1, PRKN, UCHL1, RAB5B, LRRK1, BCL2, DNM1L, STUB1, DAPK1, NOD2, SNCA, RAC1, PARK7, ARFGAP1, RDX, EEF1A1, SLC6A3
